Organism: Homo sapiens
Source: Harmonizome dataset DISEASES Text-mining Gene-Disease Association Evidence Scores
Set type: disease
Association: gene-disease associations from automated text-mining of biomedical literature
Measurement: association by text-mining

Genes (27):
- CLPB (ClpB family mitochondrial disaggregase)
- PPP1R14A (protein phosphatase 1 regulatory inhibitor subunit 14A)
- AGPS (alkylglycerone phosphate synthase)
- STAB2 (stabilin 2)
- IFNAR1 (interferon alpha and beta receptor subunit 1)
- MRC1 (mannose receptor C-type 1)
- TLR5 (toll like receptor 5)
- FTL (ferritin light chain)
- TLR2 (toll like receptor 2)
- LAMP1 (lysosome associated membrane protein 1)
- KIT (KIT proto-oncogene, receptor tyrosine kinase)
- CAMP (cathelicidin antimicrobial peptide)
- S100A9 (S100 calcium binding protein A9)
- CCL2 (C-C motif chemokine ligand 2)
- HMGB1 (high mobility group box 1)
- IL17A (interleukin 17A)
- GZMB (granzyme B)
- PRF1 (perforin 1)
- SPP1 (secreted phosphoprotein 1)
- HP (haptoglobin)
- HPR (haptoglobin-related protein)
- TSPO (translocator protein)
- ELANE (elastase, neutrophil expressed)
- IL6 (interleukin 6)
- ITGAM (integrin subunit alpha M)
- CD4 (CD4 molecule)
- TLR4 (toll like receptor 4)

Set: pneumonic tularemia
A tularemia that is located_in lungs. The bacteria are transmitted_by breathing dusts or aerosols containing the organisms. The infection has_symptom cough, has_symptom chest has_symptom pain, and has_symptom difficulty breathing. (Human Disease Ontology, DOID_2122)
